# glucan 1,3-alpha-glucosidase activity

Organism: Saccharomyces cerevisiae S288C
Source: Gene Ontology annotations
Aspect: molecular function
Evidence codes: IDA direct assay; IMP mutant phenotype

Catalysis of the hydrolysis of terminal (1->3)-alpha-D-glucosidic links in 1,3-alpha-D-glucans.

Genes annotated directly (1):
- ROT2 (glucan 1,3-alpha-glucosidase ROT2): enables, IMP PMID:16373354

Complexes and other annotated entities (1):
- Glucosidase II complex: enables, IDA PMID:16373354

Identifier: GO:0033919
Parent terms: is a alpha-glucosidase activity
